Compound: AC1NR2UR
Species: Homo sapiens
Database: DSigDB
Evidence: approved drug, ChEMBL activity

Targets (9):
- MAPT (microtubule associated protein tau): Potency 22387.2 nM
- VDR (vitamin D receptor): Potency 25118.9 nM
- GMNN (geminin DNA replication inhibitor): Potency 23715.0 nM
- EHMT2 (euchromatic histone lysine methyltransferase 2): Potency 15848.9 nM
- NFE2L2 (NFE2 like bZIP transcription factor 2): Potency 23710.1 nM
- ALOX15 (arachidonate 15-lipoxygenase): Potency 15848.9 nM
- ESR1 (estrogen receptor 1): Potency 15848.9 nM
- CYP3A4 (cytochrome P450 family 3 subfamily A member 4): Potency 31622.8 nM
- RORC (RAR related orphan receptor C): Potency 37578.0 nM
